immunodeficiency 46
Homo sapiens, Alliance of Genome Resources disease annotations

A combined T cell and B cell immunodeficiency characterized by hypo- or agammaglobulinemia, normal lymphocyte counts, intermittent neutropenia, intermittent thrombocytopenia, decreased numbers of memory B cells, impaired immunoglobulin class-switching, and decreased proliferative responses of T cells that has material basis in homozygous or compound heterozygous mutation in the TFRC gene on chromosome 3q29.

Identifier: DOID:0111948
Synonyms: CID due to TFRC deficiency; combined immunodeficiency due to TFRC deficiency; IMD46; TFRC-related combined immunodeficiency; TFRC-RELATED CONDITION
Parent terms: is a autosomal recessive disease; is a combined T cell and B cell immunodeficiency
Evidence codes: IAGP association of genotype and phenotype

Associated genes (1):
- TFRC (transferrin receptor): implicated, IAGP
